Gene set: spine apparatus
Species: Homo sapiens
Database: Harmonizome dataset COMPARTMENTS Text-mining Protein Localization Evidence Scores
Description: A specialization of the endomembrane system found in some classes of neuron spines consisting of two or more closely apposed lamellae with interspersed dense material. (Gene Ontology, GO_0097444)
Set type: cellular component
Association: protein-cellular component associations from automated text-mining of biomedical literature
Measurement: association by text-mining

Genes (86):
SYNPO, ACP3, HTN1, CANT1, GPR45, ENTREP3, ST18, FTL, FTH1, SPINK5, CD79A, HELT, MARCHF7, CLSTN1, ALB, CRYAB, IPMK, ALPG, ALPL, ALPP, FN1, GOT1L1, TNFRSF14, KIF4A, AFP,
ITPKB, HEBP1, ACP5, TMC1, GUSB, GPT2, STK3, LCAT, SCGB1D1, IDH3G, HYLS1, G6PC1, TRDN, SLC17A5, STK26, IDH3A, CSH1, CA10, REN, EML1, AACS, CKM, ARSH, ITM2B, CSH2,
SLC38A2, CEP135, CASQ2, NLGN2, TRHR, METAP2, ACRV1, TSPO, IDH3B, SNRNP40, PCNT, KLF6, ANXA3, DNAH8, GPT, HLA-DRB4, PNPLA6, C3, PIK3C2A, PRNP, CKMT1A, GLB1, CST3, FIG4, NPS,
TG, PRIMA1, GNAT3, TFF1, AGAP2, NUMA1, ESCO2, SPP1, HPS1, BEST1, PTH
